# hereditary spastic paraplegia 84

Organism: Danio rerio
Source: Alliance of Genome Resources disease annotations
Evidence codes: IEA electronic annotation

A hereditary spastic paraplegia characterized by onset in the first 2 decades of life of slowly progressive walking difficulties due to lower limb weakness, stiffness, and spasticity that has material basis in homozygous or compound heterozygous mutation in the PI4KA gene on chromosome 22q11.21.

Associated genes (2):
- pi4kaa (phosphatidylinositol 4-kinase, catalytic, alpha a): implicated via orthology, IEA based on PI4KA (Hsa)
- pi4kab (phosphatidylinositol 4-kinase, catalytic, alpha b): implicated via orthology, IEA based on PI4KA (Hsa)

Identifier: DOID:0112347
Synonyms: spastic paraplegia 84 autosomal recessive; SPG84
Parent terms: is a autosomal recessive disease; is a hereditary spastic paraplegia
